Organism: Homo sapiens
Source: miEAA, miRPathDB KEGG mature

microRNAs (5):
hsa-miR-134-3p hsa-miR-155-5p hsa-miR-6728-5p hsa-miR-7114-5p hsa-miR-940

microRNA set: Glyoxylate and dicarboxylate metabolism
